Organism: Homo sapiens
Source: miEAA, miRTarBase mature

microRNAs (36):
- hsa-miR-548ar-3p
- hsa-miR-548aw
- hsa-miR-15b-5p
- hsa-miR-548f-3p
- hsa-miR-30e-5p
- hsa-miR-502-5p
- hsa-miR-495-5p
- hsa-miR-548e-3p
- hsa-miR-518a-5p
- hsa-miR-664a-5p
- hsa-miR-183-5p
- hsa-miR-19b-2-5p
- hsa-miR-2052
- hsa-miR-382-5p
- hsa-miR-557
- hsa-miR-92b-3p
- hsa-miR-507
- hsa-miR-30d-5p
- hsa-miR-19a-5p
- hsa-miR-5582-3p
- hsa-miR-221-3p
- hsa-miR-527
- hsa-miR-19b-1-5p
- hsa-miR-149-5p
- hsa-miR-16-5p
- hsa-miR-505-3p
- hsa-miR-3680-3p
- hsa-miR-548az-3p
- hsa-miR-331-3p
- hsa-miR-450b-5p
- hsa-miR-324-3p
- hsa-miR-892b
- hsa-miR-4794
- hsa-miR-125b-5p
- hsa-miR-484
- hsa-miR-548a-3p

microRNA set: RPLP0
